Organism: Nakaseomyces glabratus CBS 138
Source: Gene Ontology annotations
Aspect: biological process
Evidence codes: IEA electronic annotation

Genes annotated directly: acts upstream of or within, IEA (11):
CAGL0A01177g, CAGL0D03168g, CAGL0E01045g, CAGL0F09075g, CAGL0J11638g, CAGL0K12892g, CAGL0L03135g, CAGL0M00352g, CAGL0M11968g, RIM15, ROM2

Further genes annotated to more specific terms (82):
- PDR1 (drug-responsive transcription factor PDR1)
- CAGL0L03410g
- KAR2 (Hsp70 family ATPase KAR2)
- CAGL0E05940g
- YPD1 (Ypd1p)
- CAGL0J07260g
- RAD53 (serine/threonine/tyrosine protein kinase RAD53)
- CAGL0K01815g
- CAGL0F06149g
- CAGL0C02563g
- SSK2 (mitogen-activated protein kinase kinase kinase SSK2)
- CAGL0K00605g
- CBK1 (serine/threonine protein kinase CBK1)
- UFD1 (polyubiquitin-binding protein UFD1)
- CAGL0G08558g
- CAGL0A03256g
- CAGL0M11220g
- SKN7 (kinase-regulated stress-responsive transcription factor SKN7)
- CAGL0C00473g
- CAGL0H01639g
- CAGL0F05269g
- CAGL0F00495g
- FUS3 (mitogen-activated serine/threonine-protein kinase FUS3)
- SNF1 (AMP-activated serine/threonine-protein kinase catalytic subunit SNF1)
- CKB1 (casein kinase 2 regulatory subunit CKB1)
- CDC48 (AAA family ATPase CDC48)
- CAGL0G03399g
- CAGL0E04752g
- CAGL0M11550g
- CAGL0J04092g
- CAGL0E03476g
- CAGL0J05346g
- ASC1 (40S ribosomal protein RACK1 ASC1)
- CAGL0G06226g
- CAGL0B04301g
- SLN1 (histidine kinase)
- CAGL0H07535g
- CAGL0F01397g
- RAD50 (MRX complex DNA-binding subunit)
- SSK1 (mitogen-activated protein kinase kinase kinase SSK1)
- MFA2 (mating pheromone a)
- DSS4 (guanine nucleotide exchange factor DSS4)
- CAGL0G09196g
- BUD5 (Ras family guanine nucleotide exchange factor BUD5)
- CAGL0K12606g
- CAGL0I09064g
- CAGL0L01947g
- CAGL0L07128g
- CAGL0I09504g
- GEM1 (ERMES complex Ca(2+)-binding regulatory GTPase GEM1)
- CAGL0I04950g
- TEM1 (Ras family GTPase TEM1)
- CAGL0I07909g
- RAS1 (Ras family GTPase RAS1)
- CKB2 (casein kinase 2 regulatory subunit CKB2)
- CAGL0J04642g
- CNA1
- RHO4 (Rho family GTPase RHO4)
- CAGL0G05764g
- CAGL0K01199g
- CAGL0J11242g
- HOG1 (mitogen-activated protein kinase HOG1)
- BEM2 (GTPase-activating protein BEM2)
- CAGL0J01089g
- BMH1(B)
- CAGL0M13409g
- CAGL0I08899g
- CAGL0J07216g
- CAGL0E05720g
- CAGL0G08822g
- CAGL0G03047g
- CAGL0J05632g
- IRE1 (bifunctional endoribonuclease/protein kinase IRE1)
- CAGL0K11440g
- GDI1 (Gdi1p)
- CAGL0A00605g
- CAGL0H03729g
- CAGL0D01826g
- CAGL0D06512g
- GCN2 (serine/threonine-protein kinase GCN2)
- CAGL0C01463g
- CAGL0F00451g

GO term: intracellular signal transduction
The process in which a signal is passed on to downstream components within the cell, which become activated themselves to further propagate the signal and finally trigger a change in the function or state of the cell.
Identifier: GO:0035556
Parent terms: is a signal transduction
Child terms with annotated genes: cell cycle checkpoint signaling (27); phosphorelay signal transduction system (5); ER-nucleus signaling pathway (8); intracellular receptor signaling pathway (1); endoplasmic reticulum unfolded protein response (3); stress-activated protein kinase signaling cascade (1); TOR signaling (7); signal transduction in response to DNA damage (15); RAM/MOR signaling (3); intrinsic apoptotic signaling pathway (2); intracellular signaling cassette (30)
